glomerulonephritis
Mus musculus, Mouse Genome Informatics, Mammalian Phenotype annotations of single-gene genotypes

inflammation and scarring damage to the glomerulus usually resulting from an autoimmune response; often characterized by decreased production of urine, the presence of blood and protein in the urine, and/or by edema; often leads to kidney failure

Identifier: MP:0002743
Synonyms: glomerular nephritis; GN
Parent terms: is a cortical renal glomerulopathies; is a kidney inflammation

Genes whose perturbation gives this phenotype (94):
- Tns2 (tensin 2): Tns2<nph>/Tns2<nph> PMID:16688531
- Gpx7 (glutathione peroxidase 7): Gpx7<tm1Whle>/Gpx7<tm1Whle> PMID:23123197
- E2f2 (E2F transcription factor 2): E2f2<tm1Zubi>/E2f2<tm1Zubi> PMID:11754817
- F2rl1 (F2R like trypsin receptor 1): F2rl1<tm1Cgh>/F2rl1<tm1Cgh> PMID:17640968
- Scarf1 (scavenger receptor class F, member 1): Scarf1<tm1Tkms>/Scarf1<tm1Tkms> PMID:23892722
- Abca1 (ATP-binding cassette, sub-family A member 1): Abca1<tm1Wpfl>/Abca1<tm1Wpfl> PMID:10980140
- Wt1 (WT1 transcription factor): Wt1<tm1Mlh>/Wt1<+> PMID:18040647
- B4galt1 (UDP-Gal:betaGlcNAc beta 1,4- galactosyltransferase, polypeptide 1): B4galt1<tm1Yiw>/B4galt1<tm1Yiw> PMID:17255313
- Mims2 (mitochondrial inner membrane scaffold 2): Fam210b<em1Cya>/Fam210b<em1Cya> PMID:39000360
- Pkn1 (protein kinase N1): Pkn1<tm1Kik>/Pkn1<tm1Kik> PMID:23223530
- Ptpn22 (protein tyrosine phosphatase, non-receptor type 22 (lymphoid)): Ptpn22<tm1.1Draw>/Ptpn22<tm1.1Draw> PMID:23619366
- Bsg (basigin): Bsg<tm1Tmu>/Bsg<tm1Tmu> PMID:25891969
- C3 (complement component 3): C3<tm1Crr>/C3<tm1Crr> PMID:9409643
- C4b (complement C4B): C4b<tm1Crr>/C4b<tm1Crr> PMID:11067882; C4b<tm1Crr>/C4b<tm1Crr> PMID:9409643
- Ifih1 (interferon induced with helicase C domain 1): Ifih1<Rgsc422>/Ifih1<Rgsc422> PMID:24530055; Ifih1<Rgsc422>/Ifih1<+> PMID:24530055
- Glis2 (GLIS family zinc finger 2): Glis2<tm1Amj>/Glis2<tm1Amj> PMID:18227149
- Polb (polymerase (DNA directed), beta): Polb<tm1.1Jbsw>/Polb<tm1.1Jbsw> PMID:24388753; Polb<tm1.1Jbsw>/Polb<+> PMID:24388753
- Sptb (spectrin beta, erythrocytic): Sptb<ja>/Sptb<ja> PMID:9373273
- Ro60 (Ro60, Y RNA binding protein): Ro60<tm1Woln>/Ro60<tm1Woln> PMID:12788971
- Relb (Relb proto-oncogene, NFKB subunit): Relb<Tg(H2-K1/GH1)106Bri>/Relb<Tg(H2-K1/GH1)106Bri> PMID:1443055
- Rpl22 (ribosomal protein L22): Rpl22<Gt(GST000137)Lex>/Rpl22<Gt(GST000137)Lex> PMID:17555992
- Ifng (interferon gamma): Ifng<tm1Ts>/Ifng<tm1Ts> PMID:10438967
- Cfh (complement component factor h): Cfh<tm1Mbo>/Cfh<tm1Mbo> PMID:12091909; Cfh<tm1Mbo>/Cfh<tm1Mbo> PMID:18202746
- Syk (spleen tyrosine kinase): Syk<tm2.1(ZAP70)Fkfr>/Syk<tm2.1(ZAP70)Fkfr> PMID:22728826
- Cd72 (CD72 antigen): Cd72<tm1Tsub>/Cd72<tm1Tsub> PMID:23616572
- Ikzf3 (IKAROS family zinc finger 3): Ikzf3<tm1Kge>/Ikzf3<tm1Kge> PMID:12574333
- Prkcd (protein kinase C, delta): Prkcd<tm1Kin>/Prkcd<tm1Kin> PMID:11976687
- Rasgrp1 (RAS guanyl releasing protein 1): Rasgrp1<lag>/Rasgrp1<lag> PMID:12932358
- Unc93b1 (unc-93 homolog B1, TLR signaling regulator): Unc93b1<tm1.1Kmiy>/Unc93b1<tm1.1Kmiy> PMID:21683627
- Hmox1 (heme oxygenase 1): Hmox1<tm1Poss>/Hmox1<tm1Poss> PMID:9380735
- Traf3ip2 (TRAF3 interacting protein 2): Traf3ip2<tm1.1Lix>/Traf3ip2<tm1.1Lix> PMID:18624351
- Ash1l (ASH1 like histone lysine methyltransferase): Ash1l<Tn(pb-Act-RFP)1.AF0-180T25Zhu>/Ash1l<Tn(pb-Act-RFP)1.AF0-180T25Zhu> PMID:24012418
- Ptprc (protein tyrosine phosphatase receptor type C): Ptprc<tm1Weis>/Ptprc<tm1Weis> PMID:11163182
- Fasl (Fas ligand): Fasl<tm1.1Lest>/Fasl<tm1.1Lest> PMID:14764677; Fasl<tm1.1Ast>/Fasl<tm1.1Ast> PMID:19794494
- Tusc2 (tumor suppressor 2, mitochondrial calcium regulator): Tusc2<tm1Avi>/Tusc2<tm1Avi> PMID:17318811; Tusc2<tm1Avi>/Tusc2<+> PMID:17318811
- C1qa (complement component 1, q subcomponent, alpha polypeptide): C1qa<tm1Mjw>/C1qa<tm1Mjw> PMID:9590289
- Apcs (amyloid P component, serum): Apcs<tm1Mpe>/Apcs<tm1Mpe> PMID:15147569; Apcs<tm1Mpe>/Apcs<+> PMID:15147569
- Top3b (topoisomerase (DNA) III beta): Top3b<tm1Jcw>/Top3b<tm1Jcw> PMID:11331780
- C1galt1 (core 1 synthase, glycoprotein-N-acetylgalactosamine 3-beta-galactosyltransferase, 1): C1galt1<ptl1>/C1galt1<ptl1> PMID:17062753
- Bcl2l11 (BCL2 like 11): Bcl2l11<tm1.1Ast>/Bcl2l11<tm1.1Ast> PMID:10576740; Bcl2l11<tm1.1Ast>/Bcl2l11<+> PMID:10576740
- Lamb2 (laminin, beta 2): Lamb2<tm1Jrs>/Lamb2<tm1Jrs> PMID:7885444
- Tnfrsf13b (tumor necrosis factor receptor superfamily, member 13b): Tnfrsf13b<tm1Vmd>/Tnfrsf13b<tm1Vmd> PMID:12594954
- Pik3c2a (phosphatidylinositol-4-phosphate 3-kinase catalytic subunit type 2 alpha): Pik3c2a<Gt(OST288105)Lex>/Pik3c2a<Gt(OST288105)Lex> PMID:20974805
- Coro1a (coronin, actin binding protein 1A): Coro1a<Lmb3-C57BL/6Scr>/Coro1a<Lmb3-C57BL/6Scr> PMID:17548658
- Lyn (Lyn proto-oncogene, Src family tyrosine kinase): Lyn<tm1Tya>/Lyn<tm1Tya> PMID:7584145; Lyn<tm1Ard>/Lyn<tm1Ard> PMID:20512127; Lyn<tm1Sor>/Lyn<tm1Sor> PMID:19150426; 4 more
- Plcg2 (phospholipase C, gamma 2): Plcg2<Ali5>/Plcg2<+> PMID:15845450; Plcg2<Ali5>/Plcg2<Ali5> PMID:15845450
- Pgm3 (phosphoglucomutase 3): Pgm3<Gt(W037B08)Wrst>/Pgm3<mld1> PMID:17548465
- Lpo (lactoperoxidase): Lpo<em1Zlu>/Lpo<em1Zlu> PMID:34127712
- Mtus1 (mitochondrial tumor suppressor 1): Mtus1<Gt(RRA048)Byg>/Mtus1<Gt(RRA048)Byg> PMID:22200760
- Grk6 (G protein-coupled receptor kinase 6): Grk6<tm1.1Mca>/Grk6<tm1.1Mca> PMID:23443560
- Gadd45a (growth arrest and DNA-damage-inducible 45 alpha): Gadd45a<tm1Ajf>/Gadd45a<tm1Ajf> PMID:11970874
- Nfe2l2 (nuclear factor, erythroid derived 2, like 2): Nfe2l2<tm1Mym>/Nfe2l2<tm1Mym> PMID:11576348
- Il12rb2 (interleukin 12 receptor, beta 2): Il12rb2<tm1Jm>/Il12rb2<tm1Jm> PMID:16081683
- Cd1d1 (CD1d1 antigen): Cd1d1<tm1Luc>/Cd1d1<tm1Luc> PMID:12902521
- Fgl2 (fibrinogen-like protein 2): Fgl2<tm1Pam>/Fgl2<tm1Pam> PMID:18097026
- Mta2 (metastasis-associated gene family, member 2): Mta2<tm1.1Yzha>/Mta2<tm1.1Yzha> PMID:18353770
- Serpine1 (serine (or cysteine) peptidase inhibitor, clade E, member 1): Serpine1<tm1Mlg>/Serpine1<tm1Mlg> PMID:12897066
- Spta1 (spectrin alpha, erythrocytic 1): Spta1<sph>/Spta1<sph> PMID:9373273
- Socs1 (suppressor of cytokine signaling 1): Socs1<tm2Wehi>/Socs1<tm2Wehi> PMID:11606785
- Cebpb (CCAAT/enhancer binding protein beta): Cebpb<tm1Vpo>/Cebpb<tm1Vpo> PMID:7744000
- Wipf1 (WAS/WASL interacting protein family, member 1): Wipf1<tm1Geha>/Wipf1<tm1Geha> PMID:17086554
- Was (Wiskott-Aldrich syndrome): Was<tm1Sbs>/Was<tm1Sbs> PMID:22079330
- Cybb (cytochrome b-245, beta polypeptide): Cybb<tm1Din>/Cybb<tm1Din> PMID:27096368
- Tlr7 (toll-like receptor 7): Tlr7<em2Anu>/Tlr7<em2Anu> PMID:35477763
- Ccr1 (C-C motif chemokine receptor 1): Ccr1<tm1Cge>/Ccr1<tm1Cge> PMID:10587518
- Pdcd1 (programmed cell death 1): Pdcd1<tm1Hon>/Pdcd1<tm1Hon> PMID:10485649
- Tlr8 (toll-like receptor 8): Tlr8<tm1Vlcg>/Tlr8<tm1Vlcg> PMID:20811154
- Gadd45b (growth arrest and DNA-damage-inducible 45 beta): Gadd45b<tm1Flv>/Gadd45b<tm1Flv> PMID:16287712
- Lat (linker for activation of T cells): Lat<tm1.1Mal>/Lat<tm1.1Mal> PMID:16887989
- Rc3h1 (RING CCCH (C3H) domains 1): Rc3h1<san>/Rc3h1<san> PMID:15917799
- Esr1 (estrogen receptor 1 (alpha)): Esr1<tm1Ksk>/Esr1<tm1Ksk> PMID:14745006
- Col4a3 (collagen, type IV, alpha 3): Col4a3<tm1Jhm>/Col4a3<tm1Jhm> PMID:8947561; Col4a3<tm1Dec>/Col4a3<tm1Dec> PMID:8956999; Col4a3<tm1Dec>/Col4a3<tm1Dec> PMID:20197625; 2 more
- Fas (Fas cell surface death receptor): Fas<lpr>/Fas<lpr> PMID:309911; Fas<lpr>/Fas<lpr> PMID:15265950; Fas<lpr>/Fas<lpr> PMID:16365433; 5 more
- Gstk1 (glutathione S-transferase kappa 1): Gstk1<tm1Pgb>/Gstk1<tm1Pgb> PMID:21826057
- Os (oligosyndactylism): Os/Os<+> PMID:7544540
- Mark2 (MAP/microtubule affinity regulating kinase 2): Mark2<tm1Hpw>/Mark2<tm1Hpw> PMID:11287624
- Anta: Anta/Anta<+>
- Dtx1 (deltex 1, E3 ubiquitin ligase): Dtx1<tm1.2Mzl>/Dtx1<tm1.2Mzl> PMID:19592273
- Tnip1 (TNFAIP3 interacting protein 1): Tnip1<tm1.1Pcoh>/Tnip1<tm1.1Pcoh> PMID:21606507; Tnip1<Gt(E059E05)Wrst>/Tnip1<Gt(E059E05)Wrst> PMID:22011580
- Hr (Hr, lysine demethylase and nuclear receptor corepressor): Hr<USP>/Hr<USP> PMID:7640630
- Fcgr2b (Fc receptor, IgG, low affinity IIb): Fcgr2b<tm1Ttk>/Fcgr2b<tm1Ttk> PMID:10981970
- Tank (TRAF family member-associated Nf-kappa B activator): Tank<tm1Aki>/Tank<tm1Aki> PMID:19668221
- Cdkn1a (cyclin dependent kinase inhibitor 1A): Cdkn1a<tm1Tyj>/Cdkn1a<tm1Tyj> PMID:10655105
- Ank1 (ankyrin 1, erythroid): Ank1<ity16>/Ank1<ity16> PMID:23390527
- Man2a1 (mannosidase 2, alpha 1): Man2a1<tm1Jxm>/Man2a1<tm1Jxm> PMID:11158608
- Met (met proto-oncogene, receptor tyrosine kinase): Met<tm1Gvw>/Met<+> PMID:15557554; Met<tm2Gvw>/Met<+> PMID:15557554; Met<tm4Gvw>/Met<+> PMID:15557554
- Rassf5 (Ras association (RalGDS/AF-6) domain family member 5): Rassf5<tm1Kina>/Rassf5<tm1Kina> PMID:21194982
- Mgat2 (mannoside acetylglucosaminyltransferase 2): Mgat2<tm1.1Jxm>/Mgat2<tm1.1Jxm> PMID:11805078
- Sirt1 (sirtuin 1): Sirt1<tm1Mcby>/Sirt1<tm1Mcby> PMID:18687325
- Gnb1l (guanine nucleotide binding protein (G protein), beta polypeptide 1-like): Gnb1l<Gt(OST35527)Lex>/Gnb1l<+>
- Dnase1 (deoxyribonuclease I): Dnase1<tm1Tmo>/Dnase1<tm1Tmo> PMID:10835632; Dnase1<tm1Tmo>/Dnase1<+> PMID:10835632; Dnase1<tm2092.1Arte>/Dnase1<tm2092.1Arte> PMID:30758851
- Trex1 (three prime repair exonuclease 1): Trex1<tm1Tld>/Trex1<tm1Tld> PMID:22284419; Trex1<tm1.1Fwpe>/Trex1<tm1.1Fwpe> PMID:25848017
- Fen1 (flap structure specific endonuclease 1): Fen1<tm3.1Bhsh>/Fen1<tm3.1Bhsh> PMID:17589521; Fen1<tm3.1Bhsh>/Fen1<+> PMID:17589521
- Rubcn (RUN domain and cysteine-rich domain containing, Beclin 1-interacting protein): Rubcn<em1Dgre>/Rubcn<em1Dgre> PMID:27096368
